Organism: Homo sapiens
Source: TFLink, small- and large-scale evidence (part 1 of 4)

Targets (11201):
EPB41L4B, LAMC1, IER5, LIMS1, CHCHD10, TIFA, NDUFC2-KCTD14, AIF1, PAFAH1B2, ARHGAP25, NUDT1, PPARGC1B, SLC20A2, ZDHHC18, SERPINE2, PPP6C, PACS1, ZNF627, ARHGAP26, HOMER3, MCPH1, ZNF382, NKX6-1, JAG2, ALS2CL,
PLAAT4, TRIM25, SGMS2, PLAA, SH3RF3, DLEC1, SENP1, DDX6, RANGAP1, SOCS7, SNX32, IRAK1, POLM, ELOVL7, NTRK2, SRRM2, RNPEP, IRS4, RIPK4, WWP2, AKAP10, DIO1, KIFC2, UBE2B, SH3GL3,
SRD5A3, MTRFR, TXLNG, NDUFS1, SAP30, SHMT2, LLPH, LHX9, TBX10, ADAMTS5, NDUFV3, PDCD5, CENPB, DNAAF10, MLLT1, ZDHHC9, ARHGAP12, R3HDM2, TRAF4, PEMT, ORC3, ST7, RND2, GLT8D2, SERPINI1,
IGHMBP2, AFTPH, PGCKA1, TTLL4, STUB1, TRAP1, WDFY2, MTHFS, GNB2, TIMM8B, SGTB, PLAU, SUPT5H, ASPHD1, FAM181B, MRPS7, MRFAP1L1, SRP68, EIF3D, CALML3, SRSF4, EZH1, FRYL, LSM11, PLD3,
ARF6, MDK, SRCAP, TAS1R1, ERV3-1, RNF122, WDR89, NPTXR, COMMD8, CRLF3, ZDHHC23, ZNF821, ZNF83, TOP2B, RASEF, PLSCR1, KIAA0319, ZNF266, LPGAT1, MAPK8IP2, OSR1, EPHB6, LOXL4, PTEN, RASL10B,
CETN2, RECQL, GRK2, SAAL1, COP1, MAP3K3, CDCA5, SRRM4, RPS8, SPIN3, DRC3, ATP2C1, SLC30A1, JMJD1C, TRIP4, SRP9, RSRP1, ZBED2, EPS8L2, ULBP3, PARK7, GGNBP2, YJU2B, CENPK, ABITRAM,
SHMT1, TGDS, SYNRG, DPP8, GAREM2, SETMAR, ZNF549, EIF2B1, SMC1A, FBXO39, TENT4B, RASSF6, AP3B1, ID4, GPX1, JADE2, MSANTD4, TRIM46, TJAP1, UIMC1, ZFP69B, FSAF1, SLC25A25, ST6GAL2, CNTLN,
TRIM4, PGLYRP4, CTDP1, OCLN, SRRT, CHMP3, GAPDHS, ATP5F1E, SLC1A1, SIRT4, ITGB2, COX5B, MRPS33, C5orf34, PLEKHA3, ZNF697, S100PBP, IPMK, NSMCE3, LRRC40, CFAP99, KMT5B, SIPA1, HIC1, EEF1A2,
DRC5, BTBD2, RAB33B, ADGRF1, ADAMTSL3, RNF20, RPL24, SAP18, CRY2, ATF7-NPFF, XRCC2, PET117, BTBD3, TESC, ZSWIM1, CNIH1, IFT80, PLEK2, PRELID2, TFR2, MAPRE2, PLPP5, ZC3H7B, MMGT1, CELF4,
TSPAN9, COPS2, DEPDC5, KLF13, DNAJC11, COX6B2, MISP3, SIGLECL1, KCMF1, FAM162A, IL40, HPSE, ARHGAP5, LZTR1, NUP155, SLC25A27, SAMD10, BYSL, STXBP4, BPNT2, TRAPPC11, SCAF1, ARVCF, IL6ST, SLC2A12,
STPG2, KCNQ2, MYO1D, NSUN3, DNAI7, ADRA2B, MYL12A, HMBS, CALHM2, SHLD2, PLCD1, PDLIM1, ZNF691, IL12RB1, PPP4R2, RAB4B, VPS11, FARSB, CREB3L2, TPMT, SRSF8, MZT1, MEMO1, USP53, NIT1,
WBP1, TEX19, ZDHHC7, SOWAHD, H2BC12, HNRNPUL2, CDHR1, TCEA2, MROH8, COTL1, WNK1, FRRS1L, AP5M1, MT1F, CLCNKA, TRERF1, CDK5, SBSN, RAB3IP, EXOG, MYL6B, EAPP, IFT27, EML4, DIRAS1,
TFCP2, SMIM19, KLHL27, FGGY, PXDN, LAMTOR5, MYO5C, HECTD1, RPTOR, TMEM67, CHTF18, ZFYVE27, HDAC1, COPE, TAF6, SELENON, KCTD19, ALG11, FOXN3, GLRX3, LRP2, TOMM40, NBPF15, KIF3C, FFAR4,
ZNF471, MPP3, HEMK1, XPO5, SLC22A15, ANOS1, TRIM11, FBRS, SYT11, GSTA3, PABIR1, GAB1, UBE2S, KCND3, GRIK3, PPP2CA, DNMT3A, HSD11B1L, PIP4P1, VMP1, GRAMD2A, ACO1, GTPBP2, SPIN4, ANKRD55,
HELZ2, CDKN2C, TIMM44, HACL1, RPL35A, BCL7C, COX6A1, NRF1, PFKP, UBE2R2, MATCAP1, VANGL2, DUSP19, RSPH6A, TXNIP, CEBPZ, SPATS1, CCS, CDCA2, TMEM178B, REPS2, IKZF1, CREBL2, LPAR3, HAUS7,
HCFC1, RNF170, SELENOK, PALM2AKAP2, EXT1, ZNF174, OSGEP, ZNF791, CDC14B, TRIM62, OBSCN-AS1, SP2, PHLDA2, ITK, TBC1D16, UACA, AHSA2P, KLK13, TCF7L2, DHX8, ZNF117, DUSP3, FIBCD1, MAGT1, H2BC13,
LGMN, CLCN3, ORMDL3, PIMREG, CASKIN1, RAB29, TNNC1, HDGFL2, DHRSX, STAC2, RASGEF1A, MCM10, RCOR3, TULP2, SPAST, RBM42, ZNF782, ATP13A4, DRC1, HSD17B10, MRPS12, HOXC9, KBTBD6, ENTPD2, RHBDD1,
NIPSNAP3A, CHST12, ZNF177, ZNF296, RFXANK, ARHGEF3, HOXB4, MPC1, SLC35E1, ZC3H10, REXO2, HEPH, PDHB, INKA2, POC1B-GALNT4, SPA17, SMCHD1, MAPKAPK5, TRIM6-TRIM34, TOR1AIP1, GCN1, ABRAXAS2, TTC19, POLR2E, CHSY1,
KCNH8, SRXN1, SETD6, BARHL1, GNB4, FBXO33, IBTK, AFG1L, AAAS, SMC5, LSM2, RUSC2, BCL2L13, RPF2, OIP5, KMT2B, BSN, PIGN, ZFAND6, MRPL49, RBP5, SUPT16H, SGCE, FLCN, CLTB,
RAB36, ARHGAP42, RNF146, PINX1, SMURF2, ANXA5, RSPH1, HAP1, ISL2, PPP6R2, KLHL26, PSMA2, ERF, MRTFB, ZKSCAN1, STX12, APOM, ELF4, FAM24B, ADAP2, TRIM8, ACOT8, FAABTP, PLCB4, SLC9A8,
PLSCR4, CBX7, LSM5, OLIG2, TM6SF1, HERC4, BCKDHB, DNAH2, CARM1, ABHD11, AP2A2, PRDX2, CRYBA2, GABPA, NDUFS8, PGBD4, KIF17, SYDE2, ERVFRD-1, ERFE, PDS5A, RPS6KB1, PLOD3, DMPK, CBX6,
CCDC160, DLAT, FICD, IFI27L1, TUBG1, UBE2V1, MSANTD2, C17orf100, ZNF234, REXO4, NDUFA1, CNIH4, UFSP2, ZGPAT, UNC50, AUP1, RGS16, CLDN16, UBE3A, SLC4A1AP, NEUROG2, FARSA, NSD2, FBXO10, TSPAN7,
DEPDC1B, R3HDM1, SFT2D2, TAF5, NUDT9, METTL23, LATS1, COMMD1, NXN, GET4, MUC1, HEG1, AURKA, FIGN, RRBP1, CPSF1, FAM124A, LRP11, SLAIN2, ENTPD5, ARHGEF16, PIM1, RGS17, ZNF121, LRRTM3,
DNER, ARMC7, EXO5, GLB1L, MGAT4B, HSD17B11, TPCN1, WFS1, LRRC47, IFT25, SNAP47, ARHGEF11, GOPC, JMJD4, ADTRP, NUP62CL, APPL1, SCFD2, LPIN2, ELMOD2, GGCX, MAD2L1BP, C19orf12, C19orf53, RAB6A,
FBXO48, TRMT6, EGR4, IL4I1, APTX, XKR7, KDM5A, IFT22, ST3GAL4, DYRK1B, PRICKLE2, MSANTD1, NUDT5, SLC25A6, SEC24B, PPP2R2A, PES1, CIART, SLC7A2, RECQL5, RECQL4, USP42, ATP5F1C, SPATA6, RPL28,
YAF2, HSPA1A, ZBTB49, RPUSD1, TRIM41, CARHSP1, SRSF1, PISD, B3GNT4, CEP89, CASKIN2, ORC5, THOC1, UBE2J1, DPH7, HAVCR2, PROCA1, ZNF788P, SLC2A13, KNTC1, NEDD4, NUDT6, KCNC3, UBTF, TUBGCP5,
SLC25A29, KATNA1, ATP6V1F, RHEB, MRPL2, UCN2, SAXO1, C3orf18, FAAP24, ACBD5, DLL4, SLC22A23, ODC1, BTAF1, HELZ, ZNF746, PLAAT5, ADAMTS14, SMARCD3, CSE1L, ANXA7, DLX6, FAM171B, BLOC1S3, COLGALT2,
IFT88, KIF16B, WASHC3, CFAP97, TPM1, GLYR1, VKORC1L1, ADAMTS2, MED14, CHP2, PTER, SOS1, PLCG2, AGO1, RPL22, BUB3, RPL8, ARMH4, CCSER2, TPRKB, GAPDH, TUSC1, BRI3BP, RAB3GAP2, PPIE,
ILDR2, DNM3, CSNK1D, DIP2C, LRRC43, MCCC1, MYB, GRIPAP1, ZNF512B, FASTK, MCMDC2, TMEM232, NT5C, XAGE5, TRAF1, TCAF1, PAK2, ATP5IF1, CCT8, JRK, SLC25A5, FANCC, PDE4A, SYPL1, GANAB,
SCNN1G, KCNC4, TXNDC12, SELENOF, ATG5, DMC1, SLC38A12, CALCOCO2, ANKRD13C-DT, GATB, ANKUB1, HIGD2A, CD72, ERVK3-1, ZNF432, GABRD, MTX2, ZNF789, CBFB, DPCD, LEF1, KIFBP, HMGXB4, PRUNE1, ST8SIA2,
IWS1, MLYCD, FAM3B, NDUFB11, CFAP299, LDHAL6A, ARHGEF28, NADK2, AKR1B1, MTX1, MAGI1, CHPF2, NOP16, SEPTIN11, PDS5B, CD19, PSRC1, FAIM2, KIF4A, YWHAG, ZNF347, CNOT6, GPALPP1, CHEK2, NFE2L2,
MICOS10-NBL1, DNAH9, ZSWIM4, TMEM39A, ESRP2, ERBIN, OTOG, SLC7A10, IQCB1, INPP4A, PTGR2, MPDU1, SETD9, EMD, FHIP2A, BRAP, RALGPS1, RBBP8NL, MAPT, MCMBP, NCAPG2, NEK8, PHF14, ORC1, C3orf70,
FHOD1, ING5, SNX21, RPS10-NUDT3, UBA3, H2BC15, RELB, TSPAN33, GNAQ, COQ4, MAPDA, THSD7B, MNAT1, C7orf25, GOSR1, DDX49, HSPB6, KBTBD3, C2CD5, RCN2, PVR, JUND, NAA10, ARPC3, CFAP74,
PIN4, ABCF3, TBCCD1, NFKBID, TIMP3, DLX2, ZNF415, RHBDL1, NIPA2, NUCKS1, KIT, BLM, HSD17B6, NFKB2, ZNF565, CCDC71L, VPS4A, C19orf48P, LRIG2, ZNF25, ZHX1-C8orf76, CSF2, TNPO3, EIF2S3, BTF3L4,
MPRIP, SPEF2, AURKB, CCDC32, IFT172, FCHSD1, DNAJC17, SPOPL, NDUFA13, ADCY1, TTC7A, EMC2, CIP2A, CARINH, SERPINB1, AP4M1, H2AC7, TMEM131L, UFSP1, CATSPERD, ESYT3, AMER1, ANGPT1, HSPE1, SPECC1,
RPP14, NACC1, GTF3C5, INTS13, ZNF624, CCN1, SNRPB2, PTCD2, PSMB5, BCAP31, SLC18B1, SMIM26, NEDD4L, CPSF7, LMO4, SPAG17, DCBLD2, ZNF425, SPIB, TBL1X, ZFP36L2, CFAP54, MSI1, CA8, MRPL57,
ULK1, ZSCAN32, ARHGEF26, INIP, DHX9, FUCA2, HNF1B, ANKRD50, HSD17B4, ELAC1, ZDHHC3, REL, NACAD, CLDN3, MAN1A1, PROKR1, MAP7, TERF2IP, NDRG2, CCND1, PAWR, RAB33A, RILPL2, SP8, KHDC4,
ANKRD2, TYW5, SMAD5, MESP1, SMIM7, PCGF6, MORN2, FH, ANTXR2, OLFM1, CFAP96, RPS24, HAMP, ANKRD54, NICOL1, RWDD3, CEMP1, MICAL3, GPRIN2, TUBE1, PLS3, SDK2, IL18, MTRNR2L1, TBP,
FPGT, ZBTB26, POLA2, MTMR3, SLC6A6, SGK2, CLPX, ANKS6, EFCAB12, SLC1A6, GSDMD, ZBED1, NT5DC2, HTATIP2, SLCO3A1, HNRNPD, SCAI, ERBB2, SESN2, TMSB15A, ENKD1, SACK1B, S100Z, SNX29, KDM1B,
EPRS1, MBD5, ZNF710, EIF2D, PCYT2, PSMA7, DNAJB11, METTL25, TMEM255A, KLHL7, COX10, CFL2, ADAMTS9, D2HGDH, CLASRP, SEH1L, H2AC12, SLC7A6OS, SLC2A2, SPTSSA, RPL30, COL23A1, AK9, MRGBP, FAM171A2,
CNOT7, FAM234A, ZNF621, B3GNT5, NUDT8, CHM, WNT2B, ZDHHC2, IQGAP1, SIRT6, COX16, BCORL1, NRTN, GON7, WHRN, H2BC21, CPS1, AKT2, PELO, VMAC, MAP2K2, TLCD4-RWDD3, SSX1, AP2A1, MMUT,
METTL16, BMP7, H4C1, CCDC146, PTPRF, THEM4, FAM114A2, ARHGAP24, TLE3, COQ5, HMGA1, DHCR7, LBX2, MSH5, TOGARAM1, PEX3, OBI1, ZNF670-ZNF695, RTL6, CDKL2, SLC2A6, FCHSD2, SLC9D1, ATF4, DNTTIP1,
DUT, HOXD12, PPHLN1, ACADS, GAN, FMNL2, SPATA2, DNAJC25-GNG10, NEFH, CDC42SE1, GADD45GIP1, DUOX1, TP53BP1, PACSIN3, HSF2, SARAF, INO80B, SLC20A1, PNISR, PPP1R8, ETS2, OPHN1, FOXO4, MAST4, GSX1,
TMCO1, TESK1, KBTBD8, SS18L2, CABLES2, IQSEC2, SNURF, CASR, DNAJC25, U2SURP, TRA2A, FGF2, C1S, FGFR4, XKR6, WDR62, ZNF33B, TMEM80, VTCN1, ISYNA1, USP15, PRR16, NBEA, CDKN2D, PLEKHD1,
DCAF4, PAQR3, TIMM17A, SUOX, IRF2BP2, C14orf119, CNOT4, FAM241A, PSENEN, PPP4R3A, GOT1, PTK2, PLCB2, PIH1D2, SUFU, CCNA2, SCAMP5, STAT3, NR2C2AP, PRR15, SLC26A2, IFFO2, HYCC1, SAFB2, NFIL3,
UTP15, OXSR1, HMG20A, NHLRC1, TYK2, RPP25L, CZIB, GRK3, CAMSAP2, ABHD16A, HNRNPDL, PSME4, GRPEL1, LETM1, KIF6, CIAO3, KLHL20, HOXA2, HOXA1, MRPL51, TMCC3, COL22A1, MMS19, DSE, ZNF302,
EML3, C1orf232, BCAR3, VENTX, TTYH2, ATP6V0E1, ACTL6A, OPLAH, CCDC28A-AS1, NBL1, RNF13, TRAJ9, ZNF766, VEZT, SEC14L5, TBC1D4, BICC1, HOXA4, ENAH, CPSF4, LRRC8E, PSD4, IER3IP1, ETV3, ITGA2,
RRAGA, ITPR2, TMEM102, SARNP, SPINDOC, PANK2, EIF5A2, DRC11, ARRDC2, NTF3, NXT1, TCEANC, RUNDC1, BPNT1, CRAMP1, SMAGP, KREMEN2, IGF2R, FSBP, NDC80, CYP20A1, MON1A, SOWAHC, EIF4EBP3, NLGN2,
ZFR, GSAP, PINK1, MYL6, MAP3K15, CRELD1, JAK3, H2AC20, CHKA, TAF11, CYP46A1, CRISPLD1, FZD10, POLR3K, FXYD4, TSR1, SGSH, ACOT13, TUT7, ARID1B, HELQ, MAP3K12, GAS2L3, FBXL19, TRAF7,
FGF9, ANKRD37, DUSP28, IARS1, TDRD5, BCR, MRPL34, ZFYVE16, SH3BGRL2, RBL1, BTBD19, MDH1B, TTC14, RNF149, RIMKLA, FZD2, CST6, VAX2, TSPAN15, IGFN1, CDK3, TMEM184C, PKM, UBE2D4, NUFIP1,
DNAAF19, RMND5B, SPSB4, ETNK1, SPATA12, APOB, DORIP1, ANKRD13B, XPO7, SRP72, RPE, GBF1, NIBAN2, PAPOLG, ATP11A, POLR2J2, GTF3C1, SPO11, S100A14, PSMD13, CD55, NCKAP1L, BCAN, KRT15, TSEN2,
PPP1R3F, PUS7, EXOC6B, SH2D6, CIC, IPO9, TMEM69, RPP21, PRAG1, PRPF6, S100A9, GADD45G, RELCH, SERINC5, PARP9, CNOT1, PTGES3, WFIKKN2, PEG3, FBXO17, HOXA6, SF1, SLC26A1, SELENOS, MYZAP,
CCER2, MAP3K7, FBXW2, INTS5, TIAL1, STXBP5, TEX9, RNF26, PRRT3, EVC2, ZKSCAN2, ADAT2, ASPSCR1, TMEM63A, CIAO1, USPL1, MRPS18A, SETD7, GABPB2, PDE3A, KDELR2, ZNF510, MDFI, CLDN1, NUDCD1,
BRAF, PXMP4, SDHB, B3GLCT, MEIG1, EIF3K, ANAPC10, TMEM255B, PSTK, MFSD6, BCAR1, GTF2A1, CBR1, GPLD1, RPS6KA5, GATC, POLR1A, CD2BP2, SDHA, YARS2, ZNF653, PIAS3, ITPR1, KIF20A, SLC5A1,
VPS13D, FNIP2, SNRPD1, MED8, ENTPD6, ZNF552, IRF7, FBXL13, VMA12, MAP6D1, DLD, GNA13, CCDC6, SPTLC2, MTFP1, ZNF135, LRRC4, DSTYK, KHK, TM4SF4, MEST, COQ2, TM4SF1, UNG, SLC24A1,
CDC42EP2, ANXA4, POLR1B, NETO1, TIMMDC1, ACER2, JTB, LCMT1, TFDP1, SCARF2, RPS16, AREL1, CDK8, ZNF107, PPAT, ADORA2B, MKRN1, C11orf24, TSPAN5, AFG3L2, CYB5B, SPTBN4, UBALD1, HEMK2, HAUS5,
SERBP1, MCTP2, STAT5B, PIGH, IDH3B, ULBP2, MYH7, SOS2, CACNA1F, DCLRE1C, MTREX, SLC35G1, SLC39A7, ADAT3, COMMD3, MFGE8, RBM33, GPX5, BEGAIN, KDELR1, KLHDC8A, RPS13, C19orf25, WDR33, PENK,
RSPH14, VAMP8, CATSPERE, ZNF708, DUSP2, LRP5L, NR2E3, WDR74, SLC38A2, SCMH1, TULP4, ADRA1D, EDF1, RPS12, DNAJB14, ALG9, AGTRAP, EP300, MFSD6L, SNAPC4, MAX, AIP, NXPE3, ZNF654, SH3BP2,
ZBED4, SLC25A39, EBAG9, TWNK, QKI, GTPBP8, FZD3, LIN28A, CNTROB, DYNC2LI1, STARD3NL, CD302, KBTBD11, NAA16, MRPL21, HTD2, COPZ1, PIH1D1, PYGL, DFFA, WWC1, CEP135, MAML2, PPIH, ANKZF1,
ANAPC13, STRIP2, MCM2, ZNF18, DDHD1, TMEM161A, ACTR2, JSRP1, LYSMD4, EXD1, BOD1, SYNPO, ATXN1L, MIER1, AURKAIP1, TAF2, ATP5PO, NEU1, DLG5, TUT1, CLASP1, DHRS3, TAF4, DROSHA, PITRM1,
MRPL41, F2RL3, BAIAP3, EIF3H, CASP6, DGKQ, PTGFRN, ZNF236, TMEM38B, EEF1A1, TOR1AIP2, FST, RNPEPL1, HINT1, MRPL32, TRIM61, PRNP, DNASE1, HACL2, CNOT12, FAM117B, ABHD14B, HPS6, RMC1, DTD2,
PRKRA, ACTN4, ADGRL1, RAVER1, ARHGAP8, TMEM175, ELAVL3, PAG1, CHRM3, CFAP221, AHSA1, ADHFE1, BRD3, PREB, HES1, ZNF503, PRR29, IFNL1, RGS2, PSMA3, EPG5, POLI, NIFK, RAE1, RLIM,
SPIRE2, AK2, KIF13A, NHEJ1, UBE2QL1, IPPK, DHX35, CDCA8, FAM9A, RSL24D1, FSD1L, MRPL55, FANCE, HBP1, GABPB1, RABL2A, SLC25A3, EMG1, IKBKB, KATNBL1, ZSCAN23, RIC8A, GLS, PLBD1, INTS3,
ERI3, ORMDL2, ZNF226, PNMT, PKIB, XPO1, ZNF600, SPRY1, SGPL1, SSC5D, PDGFB, MED20, PSMD1, ZNF721, TRIB2, YTHDF3, MNT, EFNA5, CCR3, NEK11, CFAP418, UQCRQ, ALDH6A1, ZNF440, UBE2E1,
MFHAS1, EGFR, NT5DC3, KYAT3, SHC1, SEC31A, NFU1, ZNF487, CASK, RUNX3, SEC22B, FOS, AP4B1, WDR24, TRIM27, AMBRA1, ARF3, DESI1, HIGD1A, STAC, WNT7B, SLC39A6, ZNF615, VPS16, RAD21,
DENR, SP100, F11R, NAPA, SMC4, KCNN3, USP2, HYCC2, NCDN, NOP58, RBAK, OXNAD1, RXYLT1, FBXL15, LDHA, UNK, KCNQ5, ERAP1, MZT2B, EXOC5, FOXH1, CDC23, NUB1, SESTD1, KRTAP2-4,
SRGAP3, INHBE, IP6K1, HAPSTR1, XRCC4, ELL, BRK1, TAOK1, MAGEA1, ZNF521, TMX3, KCNH4, SART3, NUP210, ISY1, ADA, GNG4, COLEC11, XPC, SLC25A40, EIF1, JMJD7, TRABD2A, UBE2F, OXCT1,
NECAP2, TRIP12, MIPEP, TMEM254, PIEZO2, TPD52, AGA, MRPL17, CDK13, SEM1, NELFA, CAPRIN2, LYSMD3, MOCS1, PLEKHN1, ORAI3, SHLD3, SKA3, FOLR3, SLC35G6, VPS28, LRRC8C, PLA2G4F, MGLL, ZNF92,
CENPS-CORT, BBIP1, PIK3CD, DALRD3, SAFB, DDI2, GRK5, VPS25, EXOSC9, ZNF511-PRAP1, CCDC25, P4HA1, SNRPF, CYP7B1, CEP290, MUS81, FASTKD5, FAM13A, EEA1, CDK16, ZNF286A, WDR48, LGALS12, XRCC6, BLOC1S6,
C2, PHKG2, PIP4K2A, MNX1, RBMX, HABP4, NUDT4B, GAPVD1, C9orf72, CMTM3, FAXC, MERTK, ZNF623, RPL19, WDR53, ISCA1, ZBTB34, PTBP1, CALM3, RUVBL1, FAM133A, DDX24, HSPBP1, EAF2, MAGEA4,
DRG2, CHIC1, SV2B, LIPH, S1PR2, SCYL1, ZNF496, EXOC3L1, C1orf52, DENND2D, RYR1, WDR27, CLMB, PRKCA, ZBED11, WDR4, TLCD5, SLC25A19, FBLIM1, ZNF222, MCF2L2, DUOXA1, UNC5B, NEBL, RAI2,
UBE2C, SLC25A52, TSTD2, INPP5B, GCFC2, PRKG2, RAB31, YIPF7, NUP98, SLFN5, CALHM3, TBC1D31, SSU72, BAIAP2L1, SELENOO, MYH10, WNT6, PKD2, JAGN1, KANK2, TDP2, STXBP6, C17orf107, CLN8, RBM19,
MICOS10, LIG3, FAM8A1, PLS1, CYTH1, ASXL1, BEND7, SIKE1, YTHDF1, PCNT, INO80C, CPEB4, PLD5, BTBD17, RAF1, FBXL3, ETV6, PCSK9, CTNS, HSPA4, PAIP2, PFKFB1, FAM91A1, ZMIZ2, RNASEH2B,
SRCIN1, PPM1K, PLSCR3, GP1BB, ZNF845, TNFRSF13C, SHOC2, ALG6, RGS6, RAET1L, MAD1L1, RPF1, KDM4B, GRIK4, ZBED8, SSRP1, DIMT1, BIRC5, PKP1, PPIL3, GTF2H1, ZNF217, LIX1L, BOD1L1, TMEM25,
SREBF2, ATP1B1, ZNF554, EIF4A2, ASXL2, TICRR, MTMR2, EMP2, RAB11B, GNG3, DYRK3, NCKIPSD, HDAC6, IKBKE, UBE4A, BTG3, FLNA, PRIMA1, EBF2, EXO1, VAV2, ARHGAP4, BCKDHA, ANAPC16, MAGI3,
SCN1B, TLE4, CCL25, ACTRT3, TCOF1, MON2, UBXN4, TMEM230, UBE3D, SSTR5, TSNARE1, CCDC117, CCN3, RNASEH2A, PRSS27, MROH5, LSM8, CHCT1, GTF3C3, ELOVL1, CELF3, TTLL13, RXFP4, KIF26A, DYNC1I2,
NADK, PPIA, AGPAT5, ZNF573, ENPP4, UBASH3B, WBP1L, PID1, G3BP2, EIF5B, FTL, SUSD3, EIF4G2, GPATCH1, PIK3R2, CFAP184, OST4, MRPL28, NAGA, DPH6, MAP2K5, WDTC1, RHBDD3, BCL7B, UBXN10,
RBM12B, CHFR, CERS5, ACSL6, CSTB, HTR6, IER3, PMM1, DNAH11, KCND2, ZNF407, PGS1, TMEM165, ZBTB21, PPP5C, NABP2, CPEB2, SPATA6L, PNRC2, APOC2, TRAK2, IFT54, SPRED1, IFT20, RANBP10,
PRKAG2, ITGB8, OSBPL3, CNTRL, SPTY2D1, CDH1, SYTL1, USP54, SSBP1, UNC5D, FAM53B, RITA1, HSBP1L1, GIPC2, PCLO, PCM1, HSP90AB1, EIF3M, CSDE1, TMEM147, SH3GLB1, DNAJC3, RABGGTB, POLR2H, CXXC4,
DNAJB2, DCAKD, PRDM16, CAPZB, NOVA1, ABL1, PRKD2, IFIT5, RAB23, KCNMB4, ZNHIT1, AMD1, CCDC106, TNK2, ALDH1L2, SNAI2, TUBGCP3, PRKCD, KLHDC3, RGL1, MARVELD2, CHORDC1, PLXDC2, ENTPD8, MYG1,
CEP57L1, BICRAL, ZNF524, PRDX5, PHF23, MANBA, SYT17, POMT2, FAM169A, MGAT4A, KIAA0753, PRR13, SLC9A7, LSM4, FEM1A, EN2, ITGA1, NR1D1, SNTA1, TLCD1, LSR, DTX3L, ATP6V1C1, BCL2L1, ZNF8,
LOC112694756, FXYD7, ZNF589, FAAH, HHEX, GINS1, NXPH3, C9, ANAPC2, TMEM74B, RSPO4, PEX1, TIGD7, TMEM120A, TBL3, GALT, DUSP11, TRIM68, FKBP2, FKBP7, IBA57, SZRD1, PTPN18, HERC5, DGKG,
ENHO, IQANK1, SNRNP48, HMGB2, GLRB, KDSR, RCOR2, NOP14, HEATR5A, GRIA3, RAB14, PCGF2, TOB2, TRAF5, ZNF169, POMT1, TSNAXIP1, SH2B1, TRIM47, MAB21L3, ZNF286B, MTPAP, MICB, EFNA3, COPB1,
CCL27, DGKD, PHF2, MAP3K5, HNRNPAB, CELF6, NDUFAF8, CSPP1, PSMA4, PHLDA3, CPEB3, BAG4, DTWD2, KRABD5, ITGA11, ZNF69, PRPF40A, PTGR1, HROB, THAP7, AFF4, KREMEN1, SCAF8, KRAS, AGBL4,
SH2B3, ILK, TMUB1, ASB13, MISFA, IL17RE, TXN, MOSPD2, MED12L, DIAPH1, ZHX2, ACBD3, MAOA, OCEL1, SOAT1, SMG7, MYCL, ELOF1, TAP1, RAB7A, STIL, MCM6, TCL1B, RRAGD, UBAP2,
ZNF761, EMC8, RAB35, FCSK, DGKK, ZMYM5, KIDINS220, GPT, ADSS2, NLRP14, E2F8, LRRC45, GBX2, ZNF420, NUP42, XPO4, NAGS, LONP2, POLR2M, XYLB, PACSIN1, TOP2A, EDC4, KCNN1, MORC4,
SCN9A, SLC23A1, QSER1, PRPF31, PIK3C2B, METAP1, NPRL3, ZNF611, CALM2, ASB7, CFAP36, PRKAA1, UBE2I, HPF1, ANKRD30A, RAB30, EIF2A, PSMB4, SOCS4, SPMIP4, H1-2, VCF2, EIF4G1, DAGLA, MRPL3,
RNASEH1, CHAC2, GNPTG, LTN1, NFYB, FYN, PHRF1, BRD7, GATD3, ATXN7, ZNF418, C4orf50, PTCH2, WDSUB1, MTHFSD, PFDN2, OSBPL6, PITX1, SHB, MFSD2B, PTPN13, SUPT3H, MOAP1, MAF1, COLGALT1,
MOK, KPNB1, SEC63, SOX15, CFAP45, GUCA2A, TDRP, LRRC37A3, VRK3, ING3, IRAK4, BAD, SYCE3, RASIP1, ENTR1, CCT6A, THUMPD2, AP1G2, GTF2I, ATXN1, CCDC24, FARS2, PURA, DONSON, GTF2H3,
GOLT1A, SFXN3, ENDOD1, ERG28, DENND6A, NF1, NT5C3B, C11orf96, CDCA7L, TMED10, EEF1AKMT2, SRSF3, VAX1, TSPAN16, SLC44A2, CCDC125, LMO2, NPHP1, C10orf143, KCTD1, CNOT2, ERRFI1, POLR2G, TPP2, GTF3C2,
ANKLE2, SLC7A6, LRRC56, RHOBTB2, ASL, TRIM14, ZNF213, NGDN, CMPK1, CPNE1, C19orf67, DNAAF3, TCP1, HAGH, RFX3, BTRC, SDC1, DYNLRB2, DNM1, STYX, RAB39A, NR3C1, AFF1, FTSJ1, RIF1,
CRIP2, CDH3, MASTL, FYCO1, PTGER4, GPCPD1, TET3, MAPRE1, GTF2A1L, RPLP0, DNAAF1, ZNF26, PRSS36, TASOR2, NELFB, SUCLA2, TPRG1L, AKR1A1, CYP2W1, ANKRD27, LRRC42, PXN, H1-10, RPS3, SIT1,
RORC, DVL1, CNPPD1, C6, PER2, BMPR1A, RPL26L1, AP1M1, TIAM1, TMEM182, EED, REXO5, GPR176, FAM120C, BZW2, DUSP16, CLIC3, TXN2, RNF32, TBC1D10B, LRATD1, H2AZ1, BORCS5, SLC46A3, VARS1,
TRIM60, PITPNM1, SCAPER, GPR42, INTS6L, NFASC, DCPH1, JPH1, CLDN8, LARP4B, GAB3, NKAIN4, BATF2, LEPROTL1, RNF123, ZNF598, RALGAPA2, ATP6V0A1, ARK2C, SMAD2, KBTBD4, SLC25A1, SYT7, CWC27, ZBTB3,
TIMM29, ADCY5, UBE2L6, HMBOX1, APOOL, PHOSPHO1, POFUT2, RHBDF1, SETBP1, ECI2, PA2G4, MRPL10, SYDE1, ZNF326, ZNF547, CCNI2, IQCH, SPAG5, UQCRC2, POU6F1, EIF4A1, APCDD1, PET100, CBARP, SH3BGRL,
MICOS13, FBXO11, PEAK3, PPP1R12A, TIGD5, WDR18, BBS2, SH3PXD2A, RAB40B, PRADC1, INHBB, THSD8, BIVM, PDXK, ZNF200, COL12A1, NUDT4, TIMP1, SLC9A6, RANBP17, ZFP91, MARCHF8, ADAMTS17, C11orf65, LIG4,
TPCN2, CASTOR1, RIPOR3, ABT1, ZYG11B, MYO1F, PRORP, PDK3, GTPBP1, RAB34, OLIG1, RIT1, ST8SIA4, CYP4F3, GNPTAB, MRPL14, PCLAF, MRPS2, CCDC120, BMP8B, DENND1A, RPS29, TSHZ1, PTAFR, ZRSR2,
LYNX1, GFM1, CHRNE, C22orf46P, CHD9, ARMC6, TM9SF1, CC2D1B, USP10, P4HA2, PIK3R1, C19orf47, KDM1A, KLHDC1, RAC1, TNS3, CBX3, RICTOR, LYL1, BTF3, RNF126, TRGV8, ZBTB4, IL9R, ATM,
CCDC167, TLE1, C5orf22, PIGQ, TMX4, SCD5, MBOAT7, HIGD2B, TMEM62, AKAP9, LMX1B, GLT8D1, NALF2, PSMB8, ZNF184, MAVS, RASSF5, SLC12A6, ADAM8, TMX2, PITPNC1, FLRT2, TMEM186, SLC25A16, CEND1,
SIGMAR1, KCNN4, FAM193B, PRR15L, MOB3C, ARMC9, SLC4A10, PDE8A, EID2, LACTB, ZNF343, PDLIM7, SLC39A4, UBE2Q1, ARGLU1, GPSM3, AHI1, CUEDC1, SLC17A7, RPS11, MORC1, TEF, NRDE2, C8orf76, CAPRIN1,
ZNF419, ETV4, HLX, TMEM54, MARCHF9, BTG2, LRTOMT, ZNF544, ERMAP, NRAS, NPHS1, RBM4B, LMLN, CACNA1S, ZNF263, PUSL1, LRSAM1, LYST, MST1R, RARS1, AZIN2, E2F1, EIF3L, HACD3, MAGEE1,
HNRNPK, PTPDC1, ZNF281, NATD1, MXD4, RPS6KA3, TCF7, TSHZ2, RHCE, AKAP13, UBAP2L, ITPK1, COQ3, EML5, PTDSS2, ISG15, TMEM168, CHCHD7, MAN2A1, CDCA3, TMEM47, SRSF9, F2RL1, FOXP2, SRSF7,
TMPRSS4, GALNT18, ZNF525, KIAA1549L, POLR2J, CCNP, ALDH16A1, NOMO3, PRKAA2, MTRES1, BLOC1S5-TXNDC5, GADD45B, SMIM1, LAMTOR4, FASTKD1, TYSND1, PGRMC1, RCL1, SCRT1, MYCBP2, VSTM2L, ZSCAN30, PRR7, CISD3, ERAL1,
NFKBIB, TMEFF1, CAT, KDR, SP3, ARHGAP22, NOP2, PPP1R16A, RASSF8, ERCC8, IL1RAP, KNL1, EIF3J, TMSB4X, LNPEP, TAF6L, COMMD2, XKR9, TM9SF4, WARS2, SLC75A1, ADRA1A, MIS12, PPIG, TSPAN10,
NAA30, POLR1D, ARTN, POLG2, CHMP2A, SCCPDH, MIEF2, VARS2, MAPKAP1, UHRF2, ACADSB, TLCD4, KIF5A, NDST3, NUSAP1, NKD2, GBA1, TBC1D7, RAB5IF, CABIN1, PRELID1, EPN1, C2orf92, RAD51, TIGD2,
PPP1R14A, FOXD1, DOCK10, SLC7A11, TBC1D1, KCNH6, KCTD17, PAOX, NIF3L1, KANK3, CHADL, ATP6V1G2-DDX39B, C1orf174, HSD17B1, PPP1CC, RAD9A, FAM32A, SLC12A2, LMNB1, BOP1, FOXN2, SLC46A2, COMMD9, STOML1, PIGX,
TMEM265, FOXRED2, ACAP2, SCGN, TEX14, STX10, NRSN2, LRRC49, CLINT1, SLK, SIRT1, DOCK11, CNOT8, CYFIP2, RPLP1, CEMIP, OS9, KCNG1, THTPA, ANKH, GOLT1B, KIAA1191, TNNI3K, ZDHHC21, AMOT,
SH3RF2, AGK, TMEM52, STMND1, LRAT, IFFO1, CELSR2, DAPP1, DNMT1, MACIR, RAB20, ZNF202, MVB12A, KCTD7, CMTM8, NUBP1, MCM3AP, PRPS1, AKIRIN1, SUGP1, PTPN12, ENOPH1, MMP23B, KIF18A, MAMSTR,
USH1C, UBE2T, C4orf33, PPOX, STAMBP, BMP1, PSME2, TMEM87B, STKLD1, TRADD, MSMO1, UQCR11, CHSY3, ANO4, SIM2, SLC71A3P, NDUFB8, ACOT11, WDR76, CCDC8, RPAP1, C1orf74, FDPS, PIGG, ZNF74,
TRIB1, TCAP, BHLHA15, ADCY3, B4GALT5, MTRF1L, MRM2, NPAS2, PAGE1, SP5, NDFIP1, HSPB1, HNRNPA1, MIPOL1, LHCGR, GOLGA7, GIMAP5, NCAPD3, C20orf96, STK38, BCL10, RAB3D, ACBD6, MEIOC, TMEM143,
GAMT, KLHL17, BAP18, GLB1, LRRK1, IL6, MYDGF, DDX47, RAP1B, CYTH3, GSKIP, SPRY2, ATP6V0D1, KPTN, EFNA4, MRPL22, CILP2, GK5, RPS27, LRP3, ELAVL1, MATR3, RAB5C, OSBPL7, RPL36AL,
BBOF1, AOPEP, CRYZ, DPY30, AQP3, SIK2, ZNF98, DEDD2, EFCAB7, CNOT9, KLHL35, NOXA1, NDUFA6, KIF18B, SYNC, VPS26B, CLCN4, FN3KRP, C19orf44, ZBTB39, MEPCE, TACC3, MED11, DLG4, RABGAP1

Transcription factor: NFE2L1 (NFE2 like bZIP transcription factor 1)
